Compound: SARIN
Species: Homo sapiens
Database: DSigDB
Evidence: text mining of abstracts

Genes named with it (5):
- AATF (apoptosis antagonizing transcription factor): PMID 23083472, 23083472, 23092211, 23054072, 20617824, 22343375
- ACHE (acetylcholinesterase (Yt blood group)): PMID 19961920, 21235715, 22779796, 19830505, 21439362, 22978758
- KAT5 (lysine acetyltransferase 5): PMID 21219877, 22301377, 21040699, 21329748, 20122908, 20122908
- PEPD (peptidase D): PMID 19784642, 22677456, 22120822, 22162664, 20176006
- PON2 (paraoxonase 2): PMID 21219877, 22301377, 21040699, 21329748, 23123254, 20122908
